Organism: Homo sapiens
Source: ChEA3 tissue library, all tissues
Content: genes co-expressed with the factor in samples of this tissue

Co-expressed genes (300):
ZNF141, ZIK1, APC, RUFY3, RNLS, SRP9, GPR119, GSTA4, BMI1, ZNF135, SCG3, CLDN12, SCOC, TRIQK, NIPA1, YWHAQ, FNBP1L, AC008850.3, ZDBF2, UBE2Q2P16, STMN1, MLLT11, CPE, YWHAEP7, WRN,
GPATCH11, BMS1P10, SEPTIN14P2, SUCLA2, MORF4L1, SERINC1, CEP15, NREP, HMGCLL1, ANAPC13, CACNA2D1, RAB18, DTNA, CADPS, ZC2HC1A, MRPS30, CCSER1, AASDHPPT, TUBA1A, SYT11, CALM2, UBE2V2, PCNX4, GNG2, KLHL35,
EXOC5, ZNF510, CSRNP3, SRP14, PAK3, CDH2, MAGED1, PJA2, MAP2, GET1, CRISPLD1, ZNF770, TMEM167A, TRAV22, BEX1, ZNF322, SCRN1, RIC3, CEP170, WSB1, KIF3A, MYEF2, RCN2, PRDX3, PFN2,
TUBB2B, SSR1, GBX2, VBP1, HNRNPDL, EPM2AIP1, SSBP2, ZNF197, KIF21A, RO60, EIF4E, RAB2A, VAT1L, CRMP1, ARMCX3, TMEM267, ZCCHC10, BEX2, SUMO2, TTC3, MAGI2, URAD, TMED7, C18orf32, NEK1,
SGCB, CCDC90B, ELMOD2, TRIM23, SARAF, SLC25A27, SLC30A8, UBE2Q2P6, GAREM2, ZUP1, KCNMB2, REEP1, XPR1, PNMA2, DACH1, CHRFAM7A, HDAC2, TMSB15A, ATAD1, BEX3, MSANTD3-TMEFF1, BTF3L4, TAGLN3, LIN7C, MLLT10P1,
SMAD5, MOB1B, TUSC3, ZMYND12, UBE2D3, RP11-642E20.3, ANKRD46, UBA6, ZNF791, CEP97, RIMOC1, CBX5, NCAM1, SCGN, ARL3, FZD3, HFE, NDUFB3, GNG4, GABARAPL2, TCEAL8, PPP1R9A, CADM1, NUDT21, SLC17A6,
EID1, RPL7L1P1, TERF2IP, COPS8, ARHGAP21, TSC22D1, RTN1, NPTN, RDH14, BEX4, DCAF13, PHF6, ZNF462, DNM1L, HSDL1, CDH10, ATF7IP, WDFY1, TFCP2, ZZZ3, TUB, ZFR, ELOVL4, SYT13, DCC,
EIF1B, UFL1, SPAG9, C2CD4A, CASD1, STOX2, PSMC6, ELAVL4, OBI1, AL109927.1, NAP1L1, CEP290, BTBD10P1, SUMO1, SEPTIN7, RGS17, MORN4, ZNF725P, HMGB3, MEAF6, KIF1B, KIAA0232, PNRC2, RMI1, AMN1,
MYO3A, STK33, POP1, KLC1, FNDC3A, PRPF40A, ATL1, SIRAL1, RAB6A, COX7A2L, RP11-730A19.7, BTBD7, CLASP2, JAKMIP2, FIGN, CNN3, SNRNP27, EIF4EP2, WTAP, BTBD10, NPFFR2, PKIA, DDX3X, MINDY3, DMRTC1,
RAB1A, OCIAD1, MORF4L2, BLTP1, KIFAP3, TUBB2A, STMN4, VTA1, WDR3, MSANTD2, NPAS3, HACE1, ARMCX1, MARK1, CLGN, UBE3A, PCM1, ZRANB2, CCDC112, WNT4, ZNF573, CIBAR1, NOVA1, GRIA3, FGF13,
MAGI1, CASP8AP2, SMARCA1, SEC22B, ABAT, GPBP1, SAR1B, CXADR, BZW1, TMEM14A, FAM217B, UBE2N, MEGF10, RNF146, SLC30A9, TUBB3, HSD17B12, C17orf75, ENAH, ITFG1, THAP2, PPIAP28, SLIT2, DST, ARHGAP5,
LINGO2, NSD3, HLTF, VEZT, PYGO1, DPYSL5, TCEAL7, EXOG, AKAIN1, CLHC1, NAP1L2, PCDHGB4, RAB11A, LYSMD1, ZNF678, SCG5, ELP6, CNTN4, ARMCX2, HS6ST2, RP4-614C10.3, LSAMP, ASXL3, TAF7, ZFHX4

Transcription factor: MSANTD4 (Myb/SANT DNA binding domain containing 4 with coiled-coils)
